Organism: Mus musculus
Source: PTMsigDB
Category: kinase substrate sites curated by PhosphoSitePlus

Substrates and sites (4):
- Creb1 (cAMP responsive element binding protein 1): S107
- Trp53 (transformation related protein 53): S18
- Vamp2 (vesicle-associated membrane protein 2): T35
- Mcm3 (minichromosome maintenance complex component 3): S732; S725

Kinase: ATR/Atr
